Organism: Aspergillus nidulans FGSC A4
Source: Gene Ontology annotations
Aspect: molecular function
Evidence codes: IEA electronic annotation

Genes annotated directly (1):
- niiA: enables, IEA

GO term: nitrite reductase (NADPH) activity
Catalysis of the reaction: ammonium hydroxide + 3 NADP+ + H2O = nitrite + 3 NADPH + 3 H+.
Identifier: GO:0106314
Parent terms: is a nitrite reductase [NAD(P)H] activity
